SIMPSON-GOLABI-BEHMEL SYNDROME, TYPE 1
Homo sapiens, Enrichr library DisGeNET

Set type: genes associated with a disease
Resource: https://www.disgenet.org

Genes (21):
ACTB, AFP, CD44, CDKN1C, FGF1, FTO, GHR, GPC1, GPC3, GPC4, HPRT1, HSPA14, HSPD1, IGF1, IGF2, IHH, MAPK3, MFAP5, NAMPT, POTEF, RETSAT
